double-strand break repair via alternative nonhomologous end joining
Bos taurus, Gene Ontology annotations

An instance of double-strand break repair via nonhomologous end joining that is independent of factors important for V(D)J recombination (as opposed to classical nonhomologous end joining). It often results in a deletion with microhomology (i.e. 5-25bp homology) at the repair junction. Among different subclasses of nonhomologous end joining (NHEJ), alternative NHEJ appears to play a significant role in the etiology of mutations that arise during cancer development and treatment.

Identifier: GO:0097681
Synonyms: double-strand break repair via microhomology-mediated end joining
Parent terms: is a double-strand break repair via nonhomologous end joining
Aspect: biological process
Evidence codes: IEA electronic annotation; ISS sequence or structural similarity

Genes annotated directly (1):
- RHNO1 (RAD9-HUS1-RAD1 interacting nuclear orphan 1): involved in, ISS

Genes annotated directly: involved in, IEA (6):
HELQ, HMCES, LIG3, NBN, PLK1, POLQ
